Organism: Drosophila melanogaster
Source: Alliance of Genome Resources curated wild-type expression

Genes expressed here (4):
- Gr64b (Gustatory receptor 64b): (adult stage, in situ reporter) PMID:25702577
- hec (hector): (adult stage, in situ reporter) PMID:22140564
- Or33b (Odorant receptor 33b): (adult stage, in situ reporter) PMID:16139209; (adult stage, RNA in situ) PMID:16139209
- Or47a (Odorant receptor 47a): (adult stage, in situ reporter) PMID:16139208; (adult stage, in situ reporter) PMID:16139209; 6 more

Structure: antennal lobe glomerulus DM3
Dorso-medial glomerulus of the adult antennal lobe. It lies dorsal to glomerulus DM2 and medial to glomerulus DL5.
Identifier: FBbt:00003972
Synonyms: antennal glomerulus DM3
Parent terms: is a adult olfactory antennal lobe glomerulus
